MSR1 (Homo sapiens): relations recorded in curated interaction databases

MSR1 interacts with ADRB2 (IntAct/BioGRID) [PMID 28298427]; ATP6V0C (IntAct/BioGRID) [PMID 25416956, 32296183]; COL4A2 (IntAct/BioGRID) [PMID 28514442]; COLGALT2 (IntAct/BioGRID) [PMID 28514442, 33961781]; FA2H (IntAct/BioGRID) [PMID 32296183]; HOOK3 (IntAct) [PMID 17237231]; HSPA1A (BioGRID/HPRD) [PMID 11785981]; HSPA1B (BioGRID/HPRD) [PMID 11785981]; HSPA7 (BioGRID) [PMID 11785981]; IKBIP (IntAct/BioGRID) [PMID 28514442, 33961781]; IQCB1 (IntAct/BioGRID) [PMID 21565611]; LEPROTL1 (IntAct/BioGRID) [PMID 25416956, 31515488, 32296183]; MALL (IntAct/BioGRID) [PMID 25416956, 32296183]; NKG7 (IntAct/BioGRID) [PMID 25416956, 31515488, 32296183]; OTUB1 (BioGRID) [PMID 31386800]; SEC22A (IntAct/BioGRID) [PMID 25416956, 31515488, 32296183]; TBK1 (BioGRID) [PMID 36342281]; TRAF3 (BioGRID) [PMID 31386800]; TRAF6 (BioGRID) [PMID 21460221]; USP15 (BioGRID) [PMID 36342281]; USP9X (BioGRID) [PMID 35389885].